SMN COMPLEX
Homo sapiens, Enrichr library COMPARTMENTS Curated 2025

Set type: proteins located in a subcellular compartment
Resource: https://compartments.jensenlab.org/Search

Genes (10):
SMN1, SMN2, DDX20, SRFBP1, GEMIN8, GEMIN7, GEMIN4, GEMIN2, GEMIN6, GEMIN5
